NCI-H2596
Homo sapiens, Harmonizome dataset Klijn et al., Nat. Biotechnol., 2015 Cell Line Gene Mutation Profiles

cell line derived from lung (Klijn et al., Nat. Biotechnol., 2015)

Set type: cell line
Association: gene-cell line associations by mutation of gene in cell line
Measurement: single nucleotide polymorphism by microarray

Genes (70):
TNKS DCAF8L1 MED6 PVRIG ALPG SNX18 MROH1 ALMS1 CSPP1 ZC3HAV1 PKD1L2 ALPI MAP1LC3C HSPA4L POLRMT DUOX1 IDH3A ADGRG1 RPS4Y1 FAAP20 LARP1B DIAPH1 IGSF8 EME2 ANKRD27
EIF4G1 DZIP1L NSD1 PRKRA ZNF396 NPRL3 RPA1 ASXL1 DAB2 TXNDC11 VPS13A AHCTF1 CRTC3 PRKAA2 GATD3 ZBED4 MAP4 PTPN1 ANXA7 UCP2 FAM161B NELFB LRRC24 PEX10 ZMYND8
PACSIN2 TTLL5 TADA1 SAFB KRI1 SAMD1 MED12 UBXN7 ATE1 ACTR5 EED TMEM259 LRRCC1 AFDN POLI IRGQ SPHK2 CASC3 PRKDC FNBP4
